Wdr26
Mus musculus, miEAA, miRTarBase mature

microRNAs (17):
mmu-miR-290a-5p, mmu-miR-292a-5p, mmu-miR-3084-3p, mmu-miR-3088-3p, mmu-miR-335-3p, mmu-miR-433-3p, mmu-miR-466f-3p, mmu-miR-466m-3p, mmu-miR-466o-3p, mmu-miR-466q, mmu-miR-467f, mmu-miR-669c-3p, mmu-miR-714, mmu-miR-7212-3p, mmu-miR-760-5p, mmu-miR-873a-5p, mmu-miR-878-3p
